Organism: Homo sapiens
Source: ChEA3 tissue library, lymphatic
Content: genes co-expressed with the factor in samples of this tissue

Co-expressed genes (300):
MTRF1, NUP42, ZNF138, SAXO6, POC5, ANKRD49, ALG6, THUMPD2, CAPZA1, UBE4A, TMEM243, NDUFAF7, POGLUT1, ZNF84, METTL18, MED7, DBF4, ORMDL1, THOC1, MFSD8, EXOSC8, TCERG1, RCOR3, BORA, CD53,
SEPSECS, ETNK1, ANKRD10, IQCB1, ZCCHC8, TFB1M, ZNF354A, VCPKMT, OSBPL3, ZNF547, MAP3K7, TPP2, ZNF700, ST3GAL5, ABCA11P, PPWD1, INTS6L, DUS4L, ZDHHC6, METTL3, SUPT7L, ERMARD, CPSF3, ZNF266, DNAJC2,
CERS5, ZSCAN9, NR2C1, PACC1, ZBED8L, TEFM, STAP1, ZNF224, FDXACB1, ABHD3, ARPC3, FAM111A, PRR3, OSGEP, TAS2R14, MTERF3, SRSF10, TENT2, GORAB, OMA1, SLX4IP, TAF11, RPL31P3, PPHLN1, COMMD3,
EXOSC3, ZNF726, TDG, GPHRB, CD70, HSH2D, MIS12, SHLD3, EIF2B1, DDX55, C1GALT1, MITD1, SNX5, ZNF480, ACTG1P17, CEPT1, LRR1, ZNF655, TTC41P, TNFAIP8, CIAO2A, KNTC1, TMEM218, POLE2, RP11-75L1.2,
APOBEC3G, ZNF615, ATF7IP2, ZNF600, ZSCAN26, KLHL14, RBM45, ANP32E, DMTF1, TGDS, LDHAL6CP, GTF2IP23, HSPBAP1, NEMF, CCNT2, GEMIN7, CNOT8, ZGRF1, CH17-258A22.4, KBTBD8, PMPCB, PHIP, THOC2, MRFAP1L1, SLC25A46,
NMI, RAC2, ERMN, DDX39A, UBE2D3, ZSCAN16, USPL1, PRPF38B, TSEN15, ANKRA2, ZCCHC10, CD52, CENPU, ZNF786, RAD1, IRF5, PSMA3, RFC5, SLF1, CNOT9, ANAPC7, PPP4R3B, GOLGA8A, LIAS, CDCA3,
TRAF5, TTC9C, KANSL2, COQ5, FANCL, CLHC1, NOL8, PYROXD1, TAF7, RAB39B, ETAA1, RUMY1, PRPF39, TIFA, ZNF207, PTPN7, RP11-488L18.4, CMTR2, RP11-407P18.1, C21orf58, ZNF248, UBA3, XPO1, NAA40, POLG2,
CEP57, CENATAC, DAXX, GEN1, TIA1, TBCC, RP11-484D2.3, MYCBP, EVI2B, CCDC14, BUB3, ZBED5, NUF2, RNF34, DDHD1, ITGAX, GTSF1, TYW2, TRMT13, PARPBP, MTMR4, PIM2, ASNS, RBBP4, PSME2,
ZKSCAN4, ABI1, GEMIN8, FANCF, IKBKE, APOBEC3C, USP15, KHDC1, EED, NPM1P25, ZCCHC4, FAM185A, ADPGK, GOLGA8B, ABT1, SF3B1, EXOG, TRAPPC6B, PRPF38A, IP6K2, ZNF671, GOLGA6L9, IFT80, ZSCAN21, GBA1LP,
PYM1, GTF3A, CEP295, NT5C3A, TRIM60P18, CEP162, SLC25A40, ZNF182, ZNF100, MTCP1, CENPP, MGME1, GPBP1, PMS1, ASF1A, ITGB3BP, CLK4, SINHCAF, ZNF789, SLTM, RP11-111E14.2, DCLRE1C, PNISR, RP13-685P2.7, CNR1,
ZNF680, MLLT10P1, KRR1, RP11-366M4.11, HENMT1, UPRT, MTF2, SHLD1, MTHFSD, ZMAT1, KICS2, EXOSC1, RP4-635E18.9, CPSF6, ACTR3, PPIH, ZNF37BP, FASTKD3, STK17B, RP11-313P13.4, MFF, RUMY4, OFD1, C14orf119, KATNBL1,
PRMT6, ZNF107, TMED8, C4orf46, SRSF1, DENND1B, CDK7, SENP1, RINT1, POLR2J4, HNRNPC, LCP1, MRM2, RBL1, WDR5B, ZFP62, MCOLN2, YTHDF2, RBM6, ZBTB26, PHTF2, SNRPA1, ARHGDIB, RNFT1, STAMBPL1

Transcription factor: ZNF195 (zinc finger protein 195)
